spermidine binding
Macaca mulatta, Gene Ontology annotations

Binding to spermidine, N-(3-aminopropyl)-1,4-diaminobutane.

Identifier: GO:0019809
Parent terms: is a polyamine binding; is a cation binding
Aspect: molecular function
Evidence codes: IBA biological aspect of ancestor

Genes annotated directly (2):
- SAT1 (spermidine/spermine N1-acetyltransferase 1): enables, IBA
- SATL1 (spermidine/spermine N1-acetyl transferase like 1): enables, IBA
